Organism: Drosophila melanogaster
Source: FlyEnrichr library GO Biological Process 2018
Set type: genes annotated to a Gene Ontology biological process

Genes (10):
- rdx (roadkill)
- S6kII (Ribosomal protein S6 kinase II)
- Tnpo (Transportin)
- dco (discs overgrown)
- sgg (shaggy)
- p53 (p53)
- Sik3 (Salt-inducible kinase 3)
- tim (timeless)
- wts (warts)
- Nup154 (Nucleoporin 154kD)

Set: regulation of protein import into nucleus (GO:0042306)
